COX8 (Saccharomyces cerevisiae): relations recorded in curated interaction databases

COX8 interacts with ADH3 (BioGRID) [PMID 22940862]; COX4 (BioGRID) [PMID 23864706]; NAB2 (BioGRID) [PMID 19840948].